# VAC14

Organism: Homo sapiens
Source: Harmonizome dataset NURSA Protein-Protein Interactions
Set type: interacting protein
Association: protein-protein associations by co-occurrence of proteins in complexes recovered using IP-MS
Measurement: protein complex by immuno-precipitation followed by mass spectrometry

Vac14 homolog (S. cerevisiae). The content of phosphatidylinositol 3,5-bisphosphate (PtdIns(3,5)P2) in endosomal membranes changes dynamically with fission and fusion events that generate or absorb intracellular transport vesicles. VAC14 is a component of a trimolecular complex that tightly regulates the level of PtdIns(3,5)P2. Other components of this complex are the PtdIns(3,5)P2-synthesizing enzyme PIKFYVE (MIM 609414) and the PtdIns(3,5)P2 phosphatase FIG4 (MIM 609390). VAC14 functions as an activator of PIKFYVE (Sbrissa et al., 2007 [PubMed 17556371]).[supplied by OMIM, Feb 2010] (NCBI Entrez Gene Database, 55697)

Genes (4):
FIG4, PIKFYVE, GMIP, PABPC1

Link: http://www.ncbi.nlm.nih.gov/gene/55697
